Term: brain (part 2 of 3)
Species: Homo sapiens
Database: TISSUES (Jensen lab), knowledge channel; confidence from 1 to 5
Description: 1: The portion of the vertebrate central nervous system that constitutes the organ of thought and neural coordination, includes all the higher nervous centers receiving stimuli from the sense organs and interpreting and correlating them to formulate the motor impulses, is made up of neurons and supporting and nutritive structures, is enclosed within the skull, and is continuous with the spinal cord through the foramen magnum. Also named encephalon. 2: A nervous center in invertebrates comparable in position and function to the vertebrate brain.
Identifier: BTO:0000142
Parent terms: part of central nervous system; part of head
Child terms with annotated genes: meninx (1); brain stem (927); forebrain (1924); glia (33); limbic system (1190); brain endothelium (3); embryonic brain (12)
Aspect: BrendaTissueOBO

Genes annotated directly: confidence 4, UniProtKB-RC, continued:
ARHGAP35, NCOA6, HIPK1, DLX5, MAMLD1, ZNF771, CABYR, CACFD1, JMJD1C, AJAP1, ARHGAP32, HECTD2, EFNA3, CGAS, H4C6, CRHBP, LSM1, MRAP, CHRNB3, NDUFS1, ATG13, ASAP1, MIPOL1, VPS41, APOA1,
RAB8B, SNRPD1, RALBP1, TKTL1, ZNF568, TLE4, BACH2, DIS3L, J3KTN4_HUMAN, MAPT, FBXL5, CRADD, TRPV2, CELF3, ARL17A, YIPF1, KLHL3, HAP1, PTPRG, VHLL, LRPAP1, NTF3, CHST12, TMEM165, DPY19L3,
CHST7, TYRO3, FASTK, FAM185A, RGS9BP, SAXO1, FCHO2, ZNF468, ZFAND6, NKX6-2, TMEM97, ARHGEF15, MRPS22, CXCR4, TMEM182, KLK6, MRPS21, RHOQ, FDX2, MAU2, DUSP15, KCNH2, KAT7, FMNL1, AIFM2,
WASH6P, GJB6, YWHAZ, ATP8A2, OBI1, AIDA, PTN, TRIM2, MYEF2, KIAA0513, RAD23A, MS4A8, NSD2, PDE4D, ADCK5, ZNF714, SERPINA3, FES, TMTC1, MTSS1, DPYSL2, NAPEPLD, LIMS1, WNT11, RPL9,
GGA2, ADCY1, TPPP3, TRANK1, LACTB2, ASAH1, CMTM3, FGF11, GUCY1B1, CNTN3, SPOCK2, KLF7, DOCK3, MPP2, CLEC4M, BRIX1, TSSK1B, RBM4B, PRMT3, HS3ST4, RAB4A, BTBD3, BUB1B, SNX15, CTDSPL2,
PCM1, HIC2, PFDN5, SH3BP2, SAXO4, TRNT1, SLC27A1, TRIM36, HAGH, ATP6V1F, ZNF431, ACSL6, EPM2A, EZH1, TTC28, SLC2A12, CAT, SYNPO, PI4K2A, UBA52, CALY, LRIT3, RFPL2, GPR61, ZNF454,
NUAK1, FHIT, HUWE1, SLC2A5, GSX2, RAD52, MGST1, ABI2, SORCS3, GBP5, EML4, KCNK7, CDH4, NLGN3, PSAPL1, DGAT1, KCNIP3, SLC37A3, ZMPSTE24, FGF12, TBC1D2B, PTPRK, EMC1, KLF3, HIBCH,
SPA17, ADAM11, CACNB2, FAM81B, ADORA2B, MRFAP1L1, COG4, DDX23, TSPAN11, ZNF287, NDUFB9, TMEFF2, LHX1, BSN, PIP5KL1, SPAG6, SMOC2, ZNF525, RHBDD1, SLC13A4, SPDL1, BBOX1, FTL, MED13, CNBP,
PDCD2, TMEM47, SLC30A6, ARF5, PLXNA2, MCTP2, GRIN2A, SYCE1, ZBTB17, TWF1, RPAP1, CHST2, SULT1A1, SLC38A6, MICAL2, GOLT1B, RRAGA, HS1BP3, ARHGEF12, PON2, MT3, QKI, B3GALT2, KARS1, GPR65,
TMEM132D, CRTAC1, XPO6, TAC3, DBH, ARHGAP36, MYZAP, GNPDA1, RAB11B, PCLO, FIGLA, CFAP418, BROX, CPA6, NDUFV3, ZNF410, PTPRU, GPCPD1, CNPY3, TSPAN16, EVC, EIF4E3, DUSP8, ALDH7A1, SRSF7,
SULT1A4, RPL19, B4GALT5, OSBPL7, OAF, CCL4L1, LRRC37A3, MID2, RAB18, DDOST, CACNA2D1, SEMA3E, ZC3H12B, ACY1, DAPK3, ABCB6, TBC1D3C, ABCB9, DIS3L2, EXD2, GPR25, GEMIN5, CEP170B, ANGEL1, NLK,
FRMD6, DYNC1H1, VIPR2, PALLD, PACSIN2, RNF126, UTS2B, RSPO3, ZNF385C, SNCA, SIRPD, INF2, GBP3, SIAE, RALGAPA2, KLF4, SLC66A2, PRM2, BCKDHB, SGK2, LGALS7B, TMEM185B, PCBP3, CDS2, CCNH,
ZCCHC7, ZPR1, MAX, GPR37, NUCKS1, S100A16, GLIPR2, GABRA2, CUX2, ZC3H11A, PACS1, DOP1A, GAGE2D, GCC2, ZNF92, DELE1, SSX2IP, CIDEA, LMAN1, MIEF1, PLEKHA5, RTP1, CAPZA2, YBX2, RAD51D,
HCN2, KCNA3, NDUFB11, TEX264, FABP6, EDA2R, BBS10, ASB3, WDR44, CIC, KDM1B, ELL, CIPC, STX11, ARRB1, SVOP, HSPB8, CZIB, USP39, B4DLE8_HUMAN, EIF1B, PRND, PRP4K, GRIA3, DCAF11,
DDHD2, MRPS25, FGF1, KCTD1, BET1, H4C12, SLC22A9, LRP12, TKT, VTI1B, TMEM26, ZC3H12C, CC2D2A, AGAP3, ZNF765, DHX35, SMN1, PPARA, ZCRB1, ELOA, ENPP2, NCDN, TAF11, CYRIA, SLC6A17,
CATSPERQ, FIZ1, SLC61A1, KLHL14, CFAP52, MOG, TNS3, PAPLN, ZIC1, EYA3, CREB3L2, TUB, CCNT2, BCOR, RGR, SFMBT2, GNAS, DGKH, SCN1B, AKR7A2, CEMP1, TJP2, BTBD10, NBEAL1, ST3GAL5,
MGST3, KANSL1, WWP1, MXRA8, SCAMP4, RNF6, BRD9, PNPLA8, FAT4, SCP2, DNAH10, TMSB15B, CCDC88B, MMD, PHF21A, ZNF473, MCF2L2, IFIT5, LANCL3, CLEC18B, NME1, CLU, STOML1, CADM4, SPTSSB,
BOLA2B, VPS35, GNAI2, CD84, SNPH, CASQ2, PRPH, KIRREL3, WSCD2, NIPAL3, HTRA3, ULK1, ITPKA, GDNF, ENPP6, ZIC2, OTUD6B, CHRFAM7A, MAPK8IP2, PRECSIT, THOC3, NT5M, MYH15, ABCA3, SFSWAP,
EPHB6, DDRGK1, TSN, LRP3, RFESD, SEC24B, PNKD, LRFN2, C6ORF50, CHMP2B, FAM133B, DAB2IP, PTPN18, ELP4, RIMBP2, THOC5, ZNF813, TMCO1, SPOPL, ENY2, MNMIP1, CLCC1, ACOT7, CPA2, DTHD1,
DYNC2LI1, ZNF639, CDK5, PTPN4, CCL3L3, ZNF432, MRAP2, RHOBTB2, FMR1, SDR16C5, SLC16A4, RPAP2, ATP6V0A2, SKP2, ADAMTS9, DRD4, TMEM266, DNALI1, PTX3, AFAP1, GFOD1, SET, LSM5, EIF2B5, MDN1,
PHKG2, ANKRD34A, ST8SIA2, SPATA7, CLCN4, ZNF501, SPEF1, NIFK, TRPM2, CPNE2, USP24, CNTN5, SMARCA4, ZSWIM3, NCR3LG1, WDR6, NXF3, TTLL1, J3QL51_HUMAN, KCTD16, CRELD1, CATIP, B4DF76_HUMAN, HM13, WWC3,
CACNB3, SLC4A3, PTH2R, SNRPF, PITPNM2, TPH2, KCNS2, PDLIM2, CACNB1, MAN2C1, ALG10, HSP90AA1, RCHY1, DNTTIP2, EIF2AK4, MTCH2, ZNF211, TSEN54, ABL1, RAB10, COIL, UQCRC2, PDXDC1, PRKRA, PNCK,
MMGT1, PIRT, TFAP4, PLEKHA7, SLC32A1, VSIG8, GARS1, MEX3D, UPF3A, VPS29, DRD2, ZNF317, JAG1, VAMP2, ACVR2A, CTNNA2, ATAD3B, AUTS2, U2AF1, CEP76, PCDHB10, NFIB, JPH4, LPAR1, PSEN1,
CDR2, EPHA7, NAV2, RAB2A, ZMAT1, FBXO15, JAG2, TMED10, IPO9, CLECL1, PSD4, MKX, CD226, MAD2L1, TRIM65, AKIRIN2, E2F6, TBX3, TCP1, KCNG1, DHX33, HOPX, DCTN1, TMCO2, CELF2,
MINDY2, JAZF1, BLVRA, CFL1, DMAC2L, HMCES, PRDX5, NOSIP, TCEAL4, F8A3, AGAP1, RAB14, ZNF423, PTPDC1, CCDC62, LRFN1, SESTD1, OR51B5, EN2, ADH4, NEUROD4, ZNF202, PDIA6, CDK5RAP3, PKNOX2,
BRINP2, IL33, FNDC9, GREM2, FNDC1, ANKFY1, PEX1, OTUD5, TESK2, ZNF532, PSMB2, CHMP4A, SMARCC2, CES1, SGMS1, ACTR1A, DRD5, PEX12, TBCEL, FGF13, REC8, JAM2, HS3ST2, PACS2, SPACA4,
GPR68, RTCA, PTGES3, IFT140, TBC1D21, PAQR6, GRID2IP, ZC3HAV1, PGA5, MPP4, MBP, TLK1, PRPF38A, WIZ, ABI1, PDE6B, ZNF214, RIOK3, ZNF20, GTF3C3, TPD52L2, GABRA4, ITGBL1, SPSB4, DOCK8,
GTSF1L, SGSM1, RNF113A, IRX1, TLE1, ATP5F1B, OR52B2, UGT8, FAF1, PARN, ZMAT4, DSCC1, ORAI2, TBCD, ARB2A, HAT1, IFNA7, GSTK1, NECAB3, CAMK2N2, ARF6, NLGN4Y, CIDEC, C1QTNF9, RIOK1,
ACTN2, ERAS, TENM4, DNAJA1, TAS2R50, GPATCH11, GSTM5, LIX1, E5RGE8_HUMAN, ZFAND2A, DNAJC1, WHAMM, COPG1, DHX37, C11orf68, LCMT2, BKGD, CEP43, TUBGCP6, ARL8B, ARL16, KIAA1549L, WDPCP, MAPK8, PPA2,
SLC35D3, BAX, RNF34, ALB, KCNK2, TOR1A, ELAC2, MTRES1, ITPA, FEV, CIMAP3, CITED1, HAS1, FAM187B, IL13RA2, PPP1R12B, SRD5A1, CFDP1, SPTBN1, KIFAP3, STUM, SDCBP2, PRORP, MDH1, POMT1,
TMOD3, MAPK7, MGA, TUBG2, GRTP1, TRIM16L, DYNC2H1, PPFIA3, TTC38, PRKCB, IGSF9, LRRC55, PLK5, SCARB2, EEF1AKMT1, ZFP28, TLE2, MAPRE1, DDX19A, MBD5, MKNK2, JAM3, PEG3, SDHAF1, SUGP2,
ENDOV, IRX6, FBXO11, LPAR5, NEUROD2, FBLN7, EOMES, GPD2, DCX, ASXL3, L3MBTL3, SLC25A53, DNAJB5, NCBP3, RAB26, IRAK1BP1, MPP1, CDC42SE2, GRIN2C, BUB3, CASR, ZBED8L, VASH2, CACNA2D2, CPED1,
H4C13, FAAH, YPEL4, FGFR2, PCDHB1, MITF, SMDT1, PDGFB, PGAM1, ARHGAP33, KCNJ3, USP32, HYDIN, ANGPTL5, VWA8, TIMP4, IGF1R, KIF2B, GMPPB, SPRED1, TMEM67, RGS4, ZFP37, HP1BP3, SP8,
DOK7, LY6E, NKX2-2, RAB28, SYNPR, NYAP1, KRT72, SPO11, GEN1, DAAM2, CAPN5, FAM186B, SOCS7, QRSL1, NAA20, RANGAP1, EDEM3, F11R, RBFOX2, TBC1D8, HNRNPM, CELF4, BOLL, TMEM14B, COL27A1,
FHIP1B, PLPP4, INPP4B, CHST1, POFUT2, GABRG3, KCNQ2, PIDD1, COMMD7, ABLIM2, B4DIM8_HUMAN, ZNF629, REV1, GDF5, IFFO1, REXO1, FXN, PTPRS, C2CD4C, LLPH, SPIRE2, DENND3, MON1A, CCL13, SCO1,
FAM184A, ZNF582, PIGG, GAS2, OLR1, CIRBP, PHF8, CACNA1G, PDIA3, CCT4, SLC18B1, CRTC3, ITM2A, ACTR6, KCTD3, ZBED5, PDE1B, LARP6, UVSSA, NUP153, THEMIS2, HEY1, NCBP1, PID1, IFT122,
KLHL4, STPG1, OCIAD1, ZDHHC15, PTAFR, MAPK13, MYH7B, PRRT3, PLA2G15, TMEM216, ETFBKMT, STK11IP, CFAP74, RAB11A, EXOG, SMNDC1, TSPAN14, LGALSL, PPP2R5D, PPM1N, ZNF585B, ZP3, DLGAP3, CEP126, EPG5,
HGF, GNAL, RAB31, GPIHBP1, UBR5, EFNA2, ISCA1, TMEM178A, CTNND2, CCL15, SRSF2, NUDCD1, GPR156, CHST3, HPCAL4, TEKT1, ITGA6, TMEM220, SNAP25, SWAP70, FRMPD4, BGN, OTUD7B, TULP2, CCKBR,
CNMD, CDON, CLIC3, CHADL, ATP11A, PELP1, GMIP, THAP10, POLR3H, SYNGR3, SIGLEC5, TBXAS1, KYAT1, NOTCH2NLA, SHROOM4, MS4A15, SMARCC1, CCRL2, GRWD1, ADORA3, ACP2, ANTXR1, SFR1, NALF1, KCNJ5,
SRCAP, KIF1A, PRTFDC1, PCDHA11, NFYC, HSD11B1, INHA, NAXD, PRKDC, TMSB4X, SKIC3, PWP2, BOC, CPNE7, KCNF1, ATRAID, MFSD12, NADK2, METTL18, PRSS58, PLEKHA3, CSMD1, EIF4B, ELK3, TAFA5,
HECW1, ARL17B, FRAS1, CPSF3, SIPA1L1, WDTC1, ADAMTS4, ROBO2, PNMA5, N4BP3, WDR18, NUP93, PAIP2, ABCA8, TMX1, NOVA1, BRINP3, MCFD2, ICA1, OGDHL, PLLP, PDE10A, KATNAL1, OPRD1, TUBB4B,
NR4A1, SSTR1, PRCC, ZNF461, AACS, DUSP11, CD99, SPHKAP, PIK3AP1, NRBP2, NBPF12, SRRD, C9orf72, ZNF804B, ARMCX4, RUSC1, ABCD2, MRPL27, FASTKD4, CADPS2, KLHL22, EFCC1, ICE1, MARCKSL1, BMP7,
SLC6A7, ZNF507, TARS2, NLRX1, E5RJD5_HUMAN, KRT5, CRB1, MAMSTR, CMSS1, H2BC18, DPP6, PCDHB7, RIMS1, TBC1D4, TTC14, GPC6, ARL6IP6, VAMP1, SEPSECS, TAC1, CLVS2, RBP7, PPP2R5A, SERP2, PPL,
NENF, LTN1, JMJD7, H4C15, ODF2L, TMEM39A, EFNB2, SPINK2, POFUT1, RDH12, NEFH, MAP2K4, ZNF333, IGFBP7, TBC1D3F, MZT2B, RNF114, TMEM185A, LBH, APBB1, NCAPD3, PIH1D1, ACSF3, NFAT5, ENTPD5,
SLC71A1, MEGF10, NTSR1, TRAFD1, ADI1, MAN1A2, ZNF346, EPC1, AASDH, CDH8, WSB2, SBNO2, FTMT, ZNF804A, MEPCE, TCEAL2, TMED5, RGS21, ZGLP1, ALDH5A1, PDE4C, ID3, TP53BP1, RNF8, EVA1C,
LIN7B, CHEK1, SETBP1, ARAP3, THRA, RASL12, STIMATE-MUSTN1, CA10, MAP3K19, LMOD3, PAM, AMOTL2, TAF5, ATG7, TAOK2, ORMDL2, TMTC4, PARK7, SCFD2, UBE2D3, YY1AP1, MYRIP, PMCH, PDGFRB, KPNB1,
SH3BGRL2, ARFGAP2, DDX27, L3MBTL2, LIG4, UGGT2, ISOC1, PPIE, TMEM132C, RBMXL2, OTOF, CD47, LRP11, SPEF2, DGCR2, SECISBP2, PTGS1, DZIP1, RIPK3, ZNF439, CDC34, HPGDS, MARCKS, FSCN1, TNS2,
R3HDM2, SBDS, DDB1, COPS4, AQP4, BRD8, SLC60A1, GSTM3, MROH7, LCP1, DYRK4, ZNF623, MKRN1, SARDH, FCSK, FBXO33, EFCAB11, LRTM1, CLTCL1, GAL3ST4, MFSD8, DNASE2, QTMAN, TIAM2, SBF2,
SLC6A15, SLC25A28, MAGI2, GFM2, SYNGR1, PRR12, DAB1, HNRNPUL1, MYCT1, STARD3NL, LYPD1, ZNF776, ISG20, ANKS1B, TRA2B, IL20RA, DHX36, TMPRSS9, SLC29A4, ROR1, PEX7, MIDEAS, UCHL3, LARGE1, PRSS33,
SLC17A8, RUSC2, NEURL2, CDK19, MST1L, PTP4A1, PGA3, ARHGEF7, PPP1R16B, ERLIN1, UBE2L3, NEK1, GCM2, APOBEC3A, GOT1, NSUN3, EPHA4, GANAB, NOS3, SERINC4, ADAD2, PLEKHH2, PARVG, HELLS, RAB27B,
IZUMO1, CLDN17, U2SURP, LMBR1L, STMN1, RAMP1, CEND1, UBE2W, GAS7, RHOBTB1, DNLZ, DAD1, KHSRP, MYO1H, IL20RB, MRGPRX3, ASIC3, SLC30A8, TP53RK, FRMD5, ANGPT2, NAT9, AP2A2, NRG1, DPP7,
CRY1, EMC4, IGSF11, PNPLA3, AP3S1, RHBDD3, MAN2A2, ZNF618, SMC6, VPS8, RAB11FIP4, TMEM150B, UROS, KCNC4, E9PME4_HUMAN, DENND5B, MATN2, EEF1D, ATAD2B, SPIN1, ZNF536, ADGRB3, TOMM20, RNF128, MYCN,
DOCK10, ANOS1, RAMP3, ZIC4, PCF11, CHPF, R3HDM1, CRMP1, RPGRIP1L, PRX, TBC1D8B, TBC1D24, COX7A2, IMMP2L, ZZZ3, CGB7, ATP5PB, METTL2A, RPLP2, PRKAR1B, LAYN, NKIRAS2, SLC30A4, PLTP, ZNF12,
DHH, OGFOD1, TRAF5, HS6ST3, PAPOLG, BBS12, TIMM17A, WEE1, SHISAL1, ALOX5, DDN, DLGAP2, BEX3, SYT11, HIVEP3, PROX1, CLN5, RNF40, METTL13, B3GALT6, TRMT1, DNAAF11, PSMA2, NDST2, BMP2K,
WDR59, C6orf120, ST8SIA3, SEC23A, RAP1B, DIS3, PCDHGB4, RFWD3, PCMT1, CCN5, ZNF107, ZNF620, QCR10_HUMAN, NME5, C3orf80, DYNC1I2, SEPTIN11, DLG1, SNHG28, LRRC47, ID2, NBPF11, NTRK3, GABRD, SPOCK1,
MTHFR, ODAD2, GIT1, GNA14, B3GAT2, MTFP1, BAZ2B, CREB3L3, CHTF18, PTK2B, PDPK1, SLC7A14, AP3S2, UBAP1, BNIP3L, MYO15A, EGR2, RPL28, TBC1D7, OSGEP, MINPP1, BCAN, LINGO1, UNC80, ZNF687,
BRAP, TSC22D3, ZNF415, CDH11, PRELID2, SH2D5, TMPRSS5, JAK3, ZNF592, DDI2, SLC6A8, ANAPC11, ZNF599, ATL2, PCNT, NEDD9, NARS2, EHD3, TGFB2, XKRX, AGTRAP, KIAA2013, THEMIS, CAP2, CC2D1B,
EIF4A2, RAB3D, KDM6B, TAFA2, GPRASP1, C2CD5, FYTTD1, AGO4, TRAPPC2, SNX18, KRABD1, MAP7, STMN4, CHM, KDM3B, FMN1, ATP2B1, BCL7A, GPT2, WFDC9, ART4, SDHB, ERGIC1, RPP38-DT, B3GAT3,
BCORL1, GRHL1, PDXP, WDR13, AQR, PSMD4, RPL37, ZDHHC8, RPL35, RADIL, RABIF, LDB2, CYFIP2, PSMD6, PSME3, RBM24, MT1F, PRELID1, ALDH6A1, SMOC1, IGF2, CHAF1A, BCL7C, KRT4, MAP1LC3B2,
DBP, CGN, GIGYF2, FGA, ZACN, OAS3, GPX8, GREB1L, TBC1D3, MAP3K3, FSCN3, PYGO2, RABGGTB, RXRA, COA4, TBC1D23, RAB6A, MEIOB, PTPN5, DPH7, RRP12, DCDC2, LDLRAD3, CCDC88A, FAM107B,
TARS3, CDC25B, TAF7, ATP6V1E2, FAM32A, OPRM1, PLEKHG4, SMC1A, DCAF17, RHEBL1, ITCH, HAS2, FAM90A1, PRSS3, CCDC174, SLC5A4, MEAF6, SLA, CDK5R2, RHPN2, GIPC1, EML1, SARS1, TSPO, NLRC4,
TUBGCP3, CHORDC1, C19orf12, SOX2, ZNF655, SDE2, MMP2, GABRA6, TRHR, AP4M1, MTDH, GPC5, GPR34, PI16, BMP1, ATAD2, MLIP, ELFN2, TOX4, NAA38, RND1, KRT6A, SEMA4G, PSMC1, PRNP,
UCK1, XRN1, BCAS2, FBXL4, SNAP47, SNX7, DHX38, TMEM63B, TMEM35A, CTXN1, TCEAL6, SMAD7, ELMO3, PNPLA4, PREX1, CCNL2, EHMT1, RPS6KL1, MAPK10, STON1, RNF14, CCDC180, VEZT, MYBBP1A, H3C7,
RNF19B, EBF2, GARNL3, ZNF133, ATP6AP1L, APOLD1, RALGAPA1, TLE5, WWTR1, IGSF1, ITLN2, OPRK1, AR, TM9SF2, ZNF584, TMEM102, NCS1, PIGK, ZNF460, CREBBP, VCP, OLIG2, HACE1, PHF3, GNB3,
EFCAB12, AMZ2, SLC11A2, MYO16, MRPS2, RGCC, EIF1, FEM1B, MYRFL, SLC35E3, TM7SF2, CERS1, VEGFB, TREM2, NDUFB1, TYSND1, AMER3, TMCC1, NUDT9, BOLA2, JAML, MRPL57, MLF2, H2BC11, UEVLD,
SYT13, DHCR24, MAB21L1, S100A6, ZNF418, ZFP2, STRN3, PPP2R3B, MANEAL, GATD1, SUN2, RCC1, HHIP, CRABP1, ENTREP3, SPECC1, FAM111A, CHRM4, HOOK3, EMC7, TP53I13, PPP2R2B, SLC25A18, AVIL, TRAPPC10,
RPL23, PLEKHG3, FNIP1, SIAH2, MCM9, NELFB, CCS, PYGL, SMAD3, VARS2, CNOT11, ZNF672, DDX3X, OLIG1, ADARB2, NHERF2, CROT, IRAG1, GTF3A, SPSB1, MPHOSPH6, TPP1, WDR19, SLC5A5, LARP1,
TTYH3, DPPA2, LPCAT1, DHTKD1, MYO5A, HERC3, TEAD2, EPPIN, MMP24, FANCL, SLC35E2B, CETN2, CDC42BPA, RO60, GTPBP8, CDC42EP3, CBARP, SCD5, GNG13, OPCML, SCARF2, POP4, NPAT, DBR1, MET,
MCTP1, SP1, DDB2, PPM1B, NKD1, GPBP1, SRP9, DEPDC5, MPEG1, WBP4, HTR6, PAIP2B, CHIC2, ZCCHC2, NSFL1C, SMARCA2, MYH14, ASH2L, I3L0M8_HUMAN, GDI2, RBM25, LRRC49, TBC1D20, RAB8A, MECR,
GLIPR1L2, RAB9A, PLAA, ECSCR, PHETA1, FMNL2, SGCB, PSTK, TMEM54, ACTR8, WHRN, ANKRD17, EFL1, UQCR11, CPNE8, CEP19, CNPY4, ETNK1, GAN, ADORA1, DNAJC11, BDP1, MYH2, ARIH1, NCKIPSD,
NAIP, PCDHA7, FOXJ3, TRPT1, FGGY, PSMD10, YWHAH-AS1, RIC3, GPM6B, STAM, TXLNG, POMGNT2, TAOK1, FANCF, ATG14, GPX7, EXOC3, NELL2, PPAN, PSMD14, SUMO1, HRH3, MIS18A, UBE3B, ZNF384,
SLC47A2, CACNA1C, PANX2, TPR, FUBP3, DHX57, CGREF1, GTF2IRD2, GPR75, ARK2C, SLC30A7, PRDX2, GRAMD2B, BRCC3, HECTD3, VRK3, HMGN4, LEPROTL1, PLEKHA8, TMEM222, MTA1, RLF, DAOA, KAT2A, STX3,
ZNF329, PGLS, CFAP184, ODR4, ZNF646, TRO, ZBTB4, CNTNAP4, SLC7A8, ASPHD2, FARP2, CAPN12, STK16, ATG4C, FLVCR2, DYNC2I2, TECPR1, VPS26C, MOB4, VAX1, NYAP2, TEX19, LDHC, CADM2, SHOC2,
PITPNB, DLL3, HECTD1, CYP11A1, RIMS2, CASP14, CDC42EP4, LMTK1, CHRNA3, HOXD1, LAMC2, PARP1, GBGT1, MIA3, TLX2, SLC24A3, SH3GLB2, SPEG, ZNF239, CREG2, MBD3, TEKTL1, MAGEL2, AIF1L, STAMBPL1,
PDP2, CLEC16A, FAM168B, DNAJB7, FAM161A, F8WCA3_HUMAN, TMEM167B, VAC14, GGTLC1, YOD1, CHP2, MED19, OR12D2, FGF5, SPATC1, ZNF500, SHTN1, CACNA1I, APAF1, ZNF485, MORF4L1, PI15, KTN1, APOD, RHEB,
LBR, PREB, TMEM17, ARHGAP23, ATXN10, KPNA4, ERMARD, TSPYL4, OR2G3, OPALIN, C14orf132, SCN2B, RAB40C, FUT1, CYP4X1, ASIC1, ADPRH, ARHGAP19, KASH5, UQCRQ, TRPM4, FRS3, MUM1, SLC25A11, GPR50,
TNRC6A, GNAI1, HADHA, ZNF630, CD2BP2, SPIN4, FAM156B, RTCB, SLMAP, TMEM98, LCORL, ADRA1B, SCGB3A1, IP6K2, RGS7BP, ATP2A2, CRB2, KCTD10, CHI3L2, CCDC116, SH3BGRL, NSD3, GRIA2, PIN4, SMN2,
MOB2, PRSS55, CDK10, EIF4EBP1, KIF17, PCDHGA4, RND3, MIR9-1HG, PRMT2, SSR2, SCAF8, KIAA1586, FKBP5, SLC10A1, DMPK, TIMM50, LRCH3, IDH3A, TTBK2, TBC1D19, ZNF84, RGS17, LRRC24, IGFBP5, API5,
FBXO21, FBXW7, ZCCHC4, MS4A5, PELI3, HTR2A, EPS15L1, KHNYN, CHD8, LRGUK, PPM1L, ZCCHC8, ADGRF5, MAT2B, CCNY, RPL24, CDK18, CRBN, FOXN4, USP54, RTRAF, KIF26A, CCNO, RIPOR2, NIPA1,
CAB39, MARCHF6, ABHD17B, FARS2, TANC2, SEPTIN12, BAZ2A, DGCR6, STX12, SCLY, NGB, BCAS3, ANKRD26, GRAMD1A, PPARGC1A, SHKBP1, KIF21B, ARSF, TMEM59, PITPNC1, TPT1, PALM, PFKFB3, FAM234A, RNF44,
ELMOD1, RBBP6, EYA4, ATP11B, ACTL6A, RNF111, ZNF711, ISLR2, PDE8B, STIP1, HSPB9, ERCC6L2, SS18L1, NIN, TMEM200B, UBE2E2, UBA2, SLC46A3, CPT1C, NAF1, NFXL1, BANF1, SHC3, SMC2, APOBEC3H,
LRP10, RAB11FIP2, UTP4, BEX1, TAFA1, ZNF469, NPSR1, PGBD1, FAM162A, GRPEL1, ABCG2, RNF10, RAN, CDC16, GPR3, BPTF, GRM8, TCP10L2, TPPP, CDC42EP2, EPHX1, TMEM223, C1orf35, EMC10, CAPN10,
HS2ST1, GAPVD1, STAMBP, DIDO1, OGA, ACAT2, EBAG9, SULT1A2, JCAD, SWI5, TMEM234, INSR, TESMIN, UACA, HDAC6, HPRT1, RRBP1, TRIM44, NEK4, PSMD9, ZNG1A, IFI16, MGAT5B, EPB41, NDUFAF4,
HSF2, INTS3, SLC37A2, PPP2R5E, MAPK8IP1, LMO3, PHLPP2, CACNG8, ZNF285, OGFOD2, SPMIP6, CCNI, LACTB, RPL7A, GTF2H2, ENTREP1, SDR39U1, PGA4, HRH2, PUS10, SULT1A3, MRPS12, RFX2, TRH, ZCCHC24,
DUSP26, TET1, PRUNE1, KCNA2, DRC4, STAC, YWHAG, HMGN5, PTPRO, DDX59, AHSG, ZNF491, ATF7, TRIM33, CIAO2A, GAL, RXRB, DTNB, MFSD6, MALSU1, CHAMP1, TRAPPC8, CORO7-PAM16, GLS, GABARAPL1,
C4A, SLC18A1, ACAD10, SCGN, GABRA3, DOCK9, PCDHGC3, PPFIBP1, DOCK7, NACAD, WFIKKN1, KDM4A, TMEM260, ARSB, RBM4, APLNR, IL11RA, DMTF1, MICALL1, SLC67A2, POLR2I, PDZD4, SMIM43, UNC79, GARIN2,
SMARCE1, STAR, XIAP, COL23A1, KMT2A, DNAH2, RAB5B, HCFC1R1, SEC61G, HMGCLL1, PCP4, TCEAL7, DPT, TMED2, PAFAH2, CTC1, UBE2E1, CLNK, TPST1, POLR2G, CAPS2, BPIFB2, CEP68, FGF7, RNF175,
MAP2K7, GCNT3, NID1, FGD3, RHOC, ICE2, STK40, SLC18A2, ZBTB39, KIF5A, INPP5F, CAMKMT, MEAK7, SENP7, NCOA3, HERC4, DKFZP686D09174.1-001, PPT1, SKAP2, SMIM8, MCM3AP, USP22, ZBTB8A, PIGH, ENO2,
KIF1B, PIF1, PSD2, VPS39, ZC3H7B, P2RY11, NPY5R, ASB12, TMEM14A, NADK, GJB3, NDUFAF2, GUCA1A, TMED4, TMEM150C, ZNF213, ERGIC3, SMIM29, CCL15-CCL14, ARHGEF10, FAM110A, DPH5, ST8SIA4, CTNNB1, VIPR1,
COX18, ICAM2, EIF2AK3, CELA1, RNF146, LUC7L2, IFI44, GREB1, TOB2, TXNDC9, PTCH1, RFT1, PDIA2, NPM1, SERPINB2, ANKRD24, ATP13A1, DUSP1, SON, ANK1, CBLN1, UNC5C, ZNF860, B4GALNT4, KMT2C,
CDHR1, PRDM5, CYP2E1, OR2C1, SLC27A3, TREML4, CYGB, TUSC2, ULK4, HSD17B1, PUDP, GAD1, ASCL1, CBX1, MPP7, RNF212, MAP3K6, CLCA2, ZCCHC14, USP11, CARHSP1, PMS2, IGSF3, ZRANB2, RPS13,
XPO7, DEDD2, NUFIP2, UBE2N, ZSCAN18, NCAM1, PTPRN, RDH11, CD14, PCDHGC5, SPPL3, ZBTB1, C1QTNF4, GABRB1, IKZF4, ATP2B2, PEMT, MAN1B1, FANCB, TIMM8A, KRT222, NME8, EFCAB14, ESX1, CCBE1,
CST3, PLEKHM3, NTNG1, RAB9B, ZCCHC10, COLGALT2, SYP, MICOS13, EEF1A2, CDC26, INO80C, FBXO22, GSK3A, SCG3, FAN1, E2F2, TMEM273, RAB13, TNFRSF25, CHGB, APLN, MEGF11, TNFAIP1, TMEM233, TIMM9,
GSTA4, ADRA2C, KDM2B, SPRYD4, HEPN1, AKAP7, ARHGEF26, WDR83OS, COPS2, TXNDC16, MSI1, PRKAA1, CYTH1, P2RY6, GPR183, NDUFAF5, IPO4, WASL, CTTNBP2NL, CEP162, TRIM23, CDKN2C, CCNB2, GPAM, KCNK6,
CUL2, KIF15, GRM3, TLR4, ZNF696, PHOSPHO2, KCNIP1, FCGRT, RAB1A, CDC6, CEP120, ROM1, SLC24A5, GADD45B, CNN3, DCHS2, STKLD1, PISD, MRPL30, MTA3, NPTN, BLVRB, MYO9A, COL4A1, TEFM,
SLC19A4P, MSL3, DNAJC10, TMEM25, SV2B, PCDHB6, SRPRA, DDHD1, BLTP1, FAM76B, SREBF1, SLC1A2, MINDY3, ZNF324B, TMEM95, ST3GAL3, CGA, BTN2A2, PLPP1, RPE65, VRK1, DEFA6, S100A5, TOMM40, MCAT,
VPS25, TYMP, ACTRT3, ECE2, SDF2L1, RRP9, SYN3, PLA2G4C, UBL4A, LDAH, PLA2G6, PNMT, EPS8, YWHAQ, PCSK9, NOS1AP, PABPC5, NRIP2, CUZD1, AFF2, PRICKLE1, IQCE, CEP72, GPR63, RFPL1,
PDSS1, SRP19, FTO, RPL22, SORT1, SLC13A3, SCN5A, CENPT, TAS2R5, LRRD1, TET3, MSL2, DNM3, REST, NAPA, LNPK, ASPSCR1, NECTIN2, CSGALNACT1, UBE2Z, CPS1, FIBCD1, RSBN1L, TLR1, UPK3B,
PDCL, MIEN1, OSBPL6, CXCL12, FADS6, CYP7B1, SEC23IP, ADAD1, CNEP1R1, MICU3, USP18, SLC35F3, MX2, MCEMP1, H3C12, TENT4A, KCNN2, MYADM, PDE4DIP, STXBP5L, OPTN, GABRE, VSIR, ACSF2, NEMP1,
EPC2, RHBG, HOXA10, RALYL, BIRC6, ATP5ME, GK2, IFNA1, MRGPRF, MGAT3, GSDME, MEIS2, TGFBRAP1, RANBP10, OSBP2, KNDC1, PYGB, SLC25A43, NYNRIN, LMBR1, CERK, ADGRG1, POLD2, WDR33, RILPL1,
ATN1, ACIN1, OR13A1, GRIK5, AP1S3, ZNF263, TCF25, TP53, TMCO4, GNPAT, ZIM2, UIMC1, FOLH1, ARHGAP29, TESK1, KLF5, UBE2B, POU1F1, CYTH2, ZRSR2P1, ADCY3, PRCP, RHOB, MED12, CHI3L1,
EYA2, KCNK1, NOG, RDH5, VBP1, EVPL, HEPACAM, H0YGG7_HUMAN, CGNL1, ERCC4, CCNK, PNN, PAXIP1, HLA-B, RINT1, SNTG1, UBLCP1, DESI1, ATP5F1A, GRIK2, ASMT, TEX35, VAMP7, ZMYM2, RXFP4,
FCHO1, COMMD2, RREB1, NOL6, SLC35D1, RAB30, BANK1, 61E3.4.4-001, LIN54, KREMEN2, PRR13, PJA1, SEMA6D, ERCC1, CENPK, RPS15, SOX11, HAS3, CDK17, PPIL2, SDHD, SLC39A12, PCBP2, GCNT2, ILF3,
ZNF566, CDH12, ENOX2, PAQR8, SETD1B, VPS37C, MICAL3, ZNF596, SPTSSA, SH3GL3, SLC27A6, PRMT8, GOLGA2, ELAPOR1, PSMA4, HMGB2, CBX4, GCNA, CRIPT, ACSBG1, PCBP4, BICD1, SLC8A1, SUGT1, SDCCAG8,
TRIM52, DHX32, ASTE1, PCDHGA5, IQSEC1, TUBA1A, UNC50, PCDHA5, KCNJ10, HYKK, ARHGAP45, LRP6, QPRT, CCDC40, EXOSC3, EXOC7, CEP131, ZNF594, SLC4A1, TMEM176B, KHDRBS3, RAB11FIP5, SMC5, OTX2, RCAN3,
ROPN1L, SAMHD1, POU3F2, RPS23, ETFB, PPP1R1B, RRP7A, PSMA1, RUNX1T1, MLC1, PIP5K1A, NT5C3A, CANX, PHYHIPL, CORO2B, ARIH2, GRM4, DHRS11, SLC35G2, KRT14, ZNF93, TSEN34, AKAP9, ACTL8, MARK4,
FASTKD2, GALNT16, SFXN5, GPR158, GLO1, EXOC4, DNAJC9, TPX2, STK4, CSN3, C2CD3, BPIFB4, SARNP, NFKBIZ, RYR2, TACR3, SLC23A2, TSLIG3C, S100A1, YME1L1, OGN, USP8, FKBP10, DTYMK, TPRG1L,
DCLK1, SQOR, BAHD1, PKD1L2, PITPNM1, NFIX, NRG3, GIN1, RASSF2, LGALS1, TAS2R31, TEKT2, NFIC, RARG, TFPI2, LARS1, GRIN2B, BMPR2, HARS2, KAT8, RAD21, TLN1, EIF3G, GALNT18, SELPLG,
CDH1, TAF1, KLHDC1, RFX3, MASP1, KRTCAP2, DLG2, POC5, SLITRK5, SLIT3, SORCS2, HMGXB3, FITM2, DOK1, DYNLL1, ZDHHC4, MED15, KDM1A, RSL1D1, LRRCC1, ZFTRAF1, MAPK8IP3, LIMS3, CCT8, TANGO2,
TRIB1, ERF, DCAF1, FBH1, EIF3K, PSRC1, GTF3C1, ZNF772, LZTR1, GET3, CWF19L1, ORC3, RPL32, PIAS2, SIGMAR1, CTXN2, MTNR1A, CACNA2D3, LMNTD1, OTX1, CMC4, KCND2, TXNDC12, EIF5A2, GALNT11,
GPR176, THAP9, INTS12, HOXD3, CTCF, NADSYN1, P2RX2, RNPC3, DNM1, ZNF680, ZFHX2, RNASEH2A, NLGN2, HCK, ANKRD50, LINGO2, PCDHB3, DECR1, AKT3, MFRP, CAMTA2, RPS6KC1, RAB3C, PTPRT, ZNF836,
DAAM1, DDX19B, RRM2B, ANKRD7, INO80D, CRYZ, SYNE2, IRAG2, IL17D, CHD5, PAQR4, DDX46, RWDD3, VPS13B, H4C2, NOXA1, SYVN1, PLD1, FIP1L1, CIMIP2A, PLEKHH3, MTMR9, RGMA, SLC6A12, MLH3,
POLR1C, PPP3CA, KCNK5, HBA2, ANKIB1, ZNF25, ZCCHC9, GPR174, GABRA1, HYI, ABCB1, ZNF606, ZNF483, CEP135, POLG2, COX11, TMEM158, ALDH1L1, CORT, ANP32A, RIT2, FAM163A, SMCHD1, SEPTIN4, TSKS,
PTGDR, WTAP, RFXAP, MYRF, STRIP1, HEPH, PLEKHB2, MTHFD1, PRKCG, CDH17, PTDSS1, ZNF688, NUDT4, GPR139, NPC1, GLG1, TBC1D10C, CLSTN1, ZNF419, CES5A, QTRT1, PEBP1, KCNJ1, NPC2, ATP9A,
SUMO3, ESM1, AGPAT3, TPRKB, HTR1A, EPS8L2, PRODH, BRSK1, PPEF1, YWHAE, PCDH9, RTEL1, H3C6, EXD1, AMOTL1, TRIM67, ACBD4, MON2, RAB33B, KIAA0753, PCDHB11, IRAK4, WASF3, CLUL1, POLR2B,
CNDP1, CLOCK, RGS19, CTSC, PIAS4, NOC2L, MTUS1, DNER, KCTD18, H3C3, ACOT2, OGT, TCF20, RPS6KA5, TBC1D32, FOXR1, CTBP1, MTHFS, ASIC4, TXLNA, OSGEPL1, CCDC3, HAUS3, COQ7, PCDHGA6,
PTPN2, TEF, HSPA5, MAP6, SEC61B, ATAD3A, WNT4, SLCO2B1, NALCN, DENND4B, TP53TG5, VMA12, TMEM132A, KIF3B, GAREM2, ZBTB33, BCCIP, MBNL2, EEF2, IFRD2, SERPINB6, NAV3, PFAS, ING2, MLN,
BRPF3, ACOT9, EWSR1, BNIP2, SCAPER, PTPRR, TMC6, INPP5E, PABPC1L2A, ARFGEF2, SNTG2, HDAC5, TOR1AIP2, GTF2B, CLDN9, CHRM5, GNE, RAB4B, RNPEP, IDH2, SDHC, PHC2, DNAJC21, NPTX2, NACA2,
QDPR, RNF167, GNB1, ATP7B, SLIT1, ATP6AP2, ATP4A, POU6F1, NEK9, ADAMTSL3, CNR1, ACTR3B, EDIL3, P4HA2, CX3CL1, GPR107, RASL11B, HSPA8, AARSD1, SLC9A6, GFRA1, UBC, GPR4, LOXL1, ZNF540,
PTGES2, HILPDA, NMNAT2, HNRNPH2, HCRTR1, ANKDD1A, STXBP3, BTBD7, RBBP9, GATM, INTS6, CCR7, RERE, MACIR, FBRSL1, CCT6A, UQCRC1, RAB32, CHST4, ZNF135, PPFIA2, GPR17, TLE3, ANKRD12, MSH6,
CALM3, MOK, GATD3, LY6K, ATP6V1B2, DLG4, PSMA6, ZNF365, ENC1, MID1, CYBA, SETX, ZNF644, KIT, ZNF43, LRRN3, PPP4R4, SFTPB, RPS7, MB21D2, ELOVL5, RGPD5, BRINP1, JKAMP, STOX2,
DMD, TM9SF4, PSD, VWC2, TTLL5, SATB1, PPP6R1, PCNP, CNRIP1, ARL4D, CD83, SNX13, HELZ2, NEFM, SLC5A7, NCAM2, TLCD4, GGPS1, ANO10, WDR70, CACNG5, NDUFAF6, CADPS, ALG3, TNRC6B,
GLIS2, SCN3B, NAP1L5, RPL26L1, DPYSL5, CRELD2, CEP170, ITGB4, PRDX3, SUPT7L, PLXND1, ZKSCAN1, FAM20C, DYRK2, BMPER, UNC13A, PANK2, SYT5, SYNJ1, SCRN3, ALKBH4, LPAR6, PCDHGB7, PARP14, NCOA7,
CIAO3, SLC6A4, NMNAT3, UFD1, ZNF846, TIMM23, KLK11, MTMR3, DEK, SLC6A13, RPS2, ESCO1, CACNG3, KIF3A, CBFA2T3, GCAT, ATP10B, PPA1, EHD1, CNTN6, PHACTR4, CDK5R1, PRKAB1, ZNF530, ZNF611,
SHANK1, TTC3, NTS, ZNF396, MCTS1, CALCRL, CD81, DAPL1, PCDHA10, KIAA0586, CENPN, SEZ6L2, OXNAD1, BACC1, NUBP2, SCN11A, ITIH5, TMEM151B, ERP44, LMNA, SLC38A2, NRSN2, ZBTB47, CRYM, CPNE3,
KCNQ3, TMEM171, TMSB10, SHPRH, ENTPD7, NPHP4, NSRP1, PPTC7, EXTL3, FGFR4, TBC1D12, COQ10A, AANAT, LXN, RPL31, GPR85, LHFPL1, B3GNT4, CSTF2T, BCL2L2-PABPN1, LDLRAP1, HNRNPL, MYNN, ALX3, SAFB2,
LARP1B, PIP4P1, GPR21, ASF1A, PSMC5, NOL11, CFAP263, PHF23, CYBC1, ZNF143, KCNMB3, OR2L2, MED21, MAP3K7CL, DCBLD1, CCN3, SCGB1D2, FRMPD1, PEPD, TTR, KRT17, ARHGEF10L, ST6GALNAC6, FSAF1, NLRC5,
DNAJB9, LGI1, OCLM, MN1, BLOC1S6, FMO5, TMIE, NPNT, SLC15A2, ZNF391, DAPK1, PQBP1, IQSEC2, GRAMD2A, INHBB, LRATD2, TPCN1, GPT, NRG2, NXF5, ALKBH8, DDX56, COMTD1, ARPC4, NGF,
ZNF845, POLR3E, KCND3, GAMT, DIRAS1, NRBF2, LMTK2, SLC25A39, TRAP1, COL1A1, SIAH3, KCNK13, HTR2C, UST, TBCK, FNDC5, RNF7, PRR5L, MAP7D3, DYRK1A, DCAF5, KAT6B, GNPTAB, HSPBAP1, LUC7L3,
ZNF721, ARHGEF11, ROMO1, UBQLN1, CUL3, ARID2, VASH1, PLEKHM1, ATP5F1E, CHURC1, RPS6, ATXN7L3, TMX4, POLN, SOS1, TICAM1, ZNF382, BTRC, POGLUT1, SLC6A3, GRPEL2, TPM1, KCNK9, NEK8, HADHB,
VPS52, SORBS2, APP, DCLK3, PTH2, TSBP1, RUNDC3A, SOX5, TACC1, SLC25A1, OTUD4, SEMA6C, AFP, LHPP, PREX2, RASA3, USP37, GK5, ACTL7B, PGS1, PHF14, LRRTM2, KCND1, MIB2, SMIM18,
OSR1, SASS6, EFNA5, STX18, TONSL, CDK16, ZC3H13, SLC5A11, OTUD7A, ZBTB41, PPP1CA, CSDE1, RUVBL1, CLN3, VAT1L, SMG9, NSF, TCN2, EFS, LIN7A, TAS2R10, NUMB, PIWIL4, FAM193B, FGFBP3,
CALCR, SNX10, RRAS2, ARHGDIG, RAB23, INTS9, CNP, HS3ST1, RAB5A, PLCD3, JAK2, ZNF17, GRID1, PDGFC, KCNE4, PDPN, ZNF280D, UBASH3B, DBN1, DMBT1, SCHIP1, BSCL2, ZNF524, CHST11, NRXN3,
ADM, ASL, FAM13A, ATF3, ENTPD2, TACC2, GADL1, SCIMP, PCDHB16, CYC1, SCAMP3, SNRK, HNRNPR, KCNV1, TTLL11, MTURN, C1QTNF9B, AKAP10, CLDN5, AP5B1, ZNF362, PCDH1, PPP1R1A, RAB3GAP2, RBSN,
ZBTB37, C1D, AUP1, FEZF1, SLC4A11, ARHGAP24, LSM4, ACSM5, ECT2L, PCDHGB2, CFAP221, ADGRB1, ZNF23, DENND5A, ECI2, GPR62, IP6K1, F13A1, SUCO, KDM4D, H2BC9, SLF1, GNRHR, NIPSNAP3A, KANSL3,
GNAO1, PCDHA3, RPL36A, PDE8A, ACP5, PRDX6, PPP4R2, AMBRA1, ANKRD6, RAI1, ADA2, TRIP11, SCD, NFASC, MOBP, DTX4, HEXA, C15orf61, TF, TTC9B, MAG, CNOT6, SLC35H1, DPP3, MAP7D2,
MIXL1, WDHD1, ZNF48, TRMT112, ACTG1, DEFB4A, RNF112, PIK3R1, UNC45A, GNG4, PIGA, GPR6, RNF5, WDSUB1, FRMPD3, PLCD4, ATP12A, TAMM41, SNN, P14, UBE2Q2, GJC2, NR4A3, GM2A, RPGRIP1,
PPP2R5B, HS6ST2, DKFZP761J1410, GALR1, POU3F4, PYY, C17orf67, ERC1, LCAT, CCPG1, POLR3F, TAB2, USP15, AKNA, ELMOD3, PTPN23, PON1, PHOX2B, ACTB, KDM4B, PARS2, SPP1, STRA6, BTBD1, ATAD3C,
ARHGEF28, MYADML2, GPR88, TADA1, ARPC4-TTLL3, PRCD, MDGA2, LSR, NCOR2, MYO18A, POU3F3, RAB17, DHFR2, CRHR2, SEMA6B, TMEM132B, CHKB, ZFYVE1, KIFC2, BTN3A1, SEC14L2, OGG1, NLN, PLXNB1, RBX1,
FN3K, LRRC8B, LOXHD1, STMN2, GLOD4, AFF4, CLXN, PRICKLE4, RHOBTB3, HMGB1, COPB1, ZNF462, HAPLN2, NAXE, EGFL6, FOXJ1, HEBP1, TRAPPC4, MIF, SLC1A6, PLPP7, ADAMTS16, KDM6A, BORCS8, SERPINI1,
LRRTM1, WIPF2, RSPH1, ZNF160, ATL1, CLMN, CHAC2, CLNS1A, SHPK, PDE9A, P2RY12, EED, ZNF786, ALG6, ACAT1, RIN2, SLC38A1, BAG3, IVNS1ABP, ABCD3, TMEM268, KIF16B, SLC36A4, RNF130, EXD3,
PEX19, SLC25A16, PTPN3, ALPK3, EDNRA, MLANA, NRXN1, CACNA1E, CDH22, GRK3, KCNK4, C14orf119, CORO1A, SERTM1, NEURL4, CERKL, SFI1, GGA1, EIF3L, ITGA3, PRSS1, ERMP1, ARL1, PGPEP1, CNKSR3,
HAX1, ZBTB44, STT3A, TBC1D10B, KATNA1, FBXO39, CYP27A1, MMD2, PRMT1, ACAP3, CSKMT, IAH1, SORL1, BTBD2, CDC23, LDLRAD2, MAP2K5, CREM, EEPD1, VTN, SLC25A37, SYT10, MED4, INTS8, NKAIN2,
STEAP1B, HCFC1, DGKZ, NUP62, GABARAPL2, TRIM9, HERPUD1, IARS2, PRPH2, RCSD1, SLC5A10, NARS1, BMPR1B, PRKRIP1, ZC3H18, PPP1R15A, PNPLA5, ULBP1, LARP7, PIP4K2B, EOGT, MYORG, NME9, GFI1B, SRR,
MRPS6, NR1H3, LMO7, CBLN4, TMEM170A, C1QTNF3, ARL10, ZBTB22, TDRP, CLUH, ZNF354A, DMRT1, SCMH1, TYW5, S1PR2, KLK7, MOXD1, DNAH6, GCC1, DOCK5, TMEM167A, ALDH18A1, CCDC120, NRSN1, UBB,
FAM89B, POLR1D, ARPP19, SLC4A2, LIMA1, KCNAB3, PIGW, SLC17A6, MTMR2, ADAMTS5, ATG5, EPHB2, APBA2, ASPDH, ATAD1, ANKMY2, PTER, GOLGA8A, ZSCAN4, SATB2, RNF148, BAK1, LMCD1, NOS1, METTL1,
FAM174B, TMUB2, TMEM178B, GJB1, OR10A5, HBS1L, ATG4B, MORC2, NUP210, E7EPS1_HUMAN, THG1L, ZNF610, ARHGAP20, ERBB4, SEC11C, ALX4, BCAM, RLBP1, TTF2, SLC12A5, MAD1L1, TGFBR3, PCDHB12, PIGT, MUSTN1,
NAP1L2, FAM156A, NOP14, PAG1, RAPH1, CPLX3, COQ6, PTPRZ1, TENM3, APH1B, CDO1, TMEM128, CPSF2, NUDT18, FAT2, SLC39A13, MGAT2, SEZ6L, GRM7, CPEB4, PPRC1, NTN1, USP46, OPHN1, MYOF,
KCTD15, CHPF2, PGBD5, KCNK10, ELMO2, TSLIG3A, ATXN2L, CCDC106, MCF2, TASOR2, NR1D2, NQO1, LHX2, EPB41L1, PCSK6, INA, THPO, ERO1B, MFN2, TRIML2, ZDBF2, DNAJC27, CCDC6, MCC, HNRNPH1,
FAM120A, PTP4A2, TMEM120B, PDRG1, NFU1, KRT13, BICD2, THNSL1, SMUG1, CLP1, LRIG2, OR2L13, H1-3, PHRF1, ZFP14, TSHZ1, ADCYAP1R1, LRTOMT, HDHD2, KCNT1, MYO5B, OSBPL8, AFAP1L2, DKK3, TMEM132E,
MAP1LC3A, SMG1, LHX6, OPA1, RNF11, KL, CCDC167, VOPP1, VDAC1, ICMT, TXN, GLRB, LTAP1, EPM2AIP1, DGKA, ZNF570, WDR82, NXF2B, LRRC7, TMEM135, SLC26A4, TIMM10, TRPC7, GADD45G, SLC18A3,
NLE1, MGLL, COMT, CKMT2, CLCN6, UBOX5, CNTFR, FAM171B, GNG10, FLRT2, DNAAF3, MPI, MAP3K2, MICU2, POMGNT1, BCS1L, NKAIN4, CTNND1, RGS3, SCYL2, INTS4, GDI1, ACTR3, MAGI3, PHLPP1,
CPLX4, ABCF3, PCDH18, CDC50A, RSF1, ACAD8, MPST, SPAG16, HNRNPA1L2, POLG, MOV10L1, SACS, ETV7, NDRG4, GRK4, PRKN, UQCC2, NSUN4, LMBRD1, RASGRF2, RNF169, EVL, DLC1, POU2F3, PHF13,
SLC35G1, SNUPN, VWA3A, SAFB, NOP9, CNOT12, GAB1, LYPD5, PBK, MATR3, TTL, P2RY13, KCNAB1, CCNL1, IL18RAP, ASAP2, LIMS2, IMPACT, PIK3R3, PTCHD1, PGK2, CAMSAP2, PGM2L1, ABHD14A, UGT2A1,
RNF152, ZNF284, SNX33, FAM8A1, PTK2, PUF60, GTF2H1, AK2, LMO2, BARD1, SLC25A5, CAP1, ANAPC15, ATP11C, H4C16, TKFC, FASTKD5, NDUFB5, SEPTIN7, CEMIP2, RASD1, CEP295, HMGCS2, TPST2, AP1B1,
WFDC6, OTUD3, TECTB, SYPL2, RAB35, OSBPL5, EIF3J, AGAP5, SELENOM, ETF1, PEX26, ZNF681, SUV39H1, NPAS4, RALY, TMEM50A, PTPRA, CHD1, ZNF18, ZNF180, FAM174A, GPHA2, ADRM1, GABRG1, TMEM248,
GALR2, ATP6V0A1, GPNMB, DDO, SARM1, SLC2A13, KLHDC2, ZNF442, LRTM2, KIFC3, RPL37A, PLA2R1, DCAF13, POP1, MAPK9, FN3KRP, MLXIP, CAPN15, PLA2G5, HENMT1, RBM10, CCNJL, NKX2-8, CASP2, FGF17,
EIF3B, MED13L, YDJC, ETV3, MKLN1, GPR27, CNNM1, LIMD2, ACAP2, TGIF1, TMEM237, AARS2, RHOA, ZNF74, TATDN2, PROKR2, NT5C2, DTNBP1, CCNG1, CRYZL1, TBC1D16, CTBS, PDE1A, CPAMD8, SPOCK3,
GSTM2, INSIG2, TFRC, IDH1, AKAP8L, ARL6IP4, TBPL1, FHL1, UQCRFS1, NFKB1, ZSCAN20, SOX3, TBC1D3G, PSENEN, SELENOI, PRMT7, DNAJC19, CUL4B, ZNF490, MRPL55, PPFIA4, EIF3D, HVCN1, FRMPD2, EPN1,
NLRP1, EIF3F, PLCG1, TCF7L2, KDM3A, RHBDL3, SOCS2, TOB1, ANO4, KRABD4, POM121, ZMYND10, ARPP21, ACTN1, CALU, VPS26A, ATF7IP, SDF4, IL3RA, SPRN, GPR108, PEG10, SIGLEC10, S100PBP, MPC2,
SLC25A12, SEC31A, TUBA1B, GSTT2, PLA2G4B, ZNF221, BAG4, ZZEF1, UBR4, ATP8B2, HSD17B3, DLL4, CAMKV, GCA, MED9, TRAPPC2B, ISY1-RAB43, AVPR2, APC, ZNF662, KCNH4, FAXDC2, HTR7, NRCAM, ZNF318,
GLYR1, ZBTB49, AP1S2, GPM6A, PXMP4, CASKIN1, FKBP7, GABARAP, TXNDC2, IFT22, CCL1, USP19, NECAB2, C19orf47, SEC24D, NEDD4, KLHL2, CGB3, STOML2, DPH6, TMPRSS6, MME, TOP1MT, MYO15B, NTPCR,
SAMD9, AP4S1, RPS24, AXIN2, KAZN, CPXM1, MLH1, CYB561D1, ARNT, CCSAP, PDE4B, SLC6A11, HDAC9, EXOC6B, UNC5A, LARGE2, SLX4, BCAT1, SLC9D1, ANKMY1, ARPC2, TNKS2, LDOC1, ZSWIM8, SLC12A7,
CHCHD2, PITPNA, RGL2, SNTB2, MISP, SARS2, HID1, AOPEP, KALRN, DGKB, OPA3, TMEM144, SDHA, PTHLH, ASB9, TVP23A, TWIST1, RAB1B, PRPSAP2, PPP2R2D, OSTC, RIPOR1, ATP6V1C1, OSBPL3, PAK5,
PLEKHG1, ERMN, MOB1B, PLSCR3, SCRG1, B4E0Y9_HUMAN, HSPB1, PFKM, BFSP2, CCL3L1, MRPS17, IFT80, ALOX12B, FNBP4, GDF6, SULF1, NKX6-3, GMFB, CYSTM1, TRMT5, ATP6V0E2, CCT8L2, ADRA1A, YES1, ZNF512B,
KCNQ5, AMY2B, CYLD, TPI1, TSPYL2, ZRSR2, VCPKMT, SRGAP1, CTNNAL1, DIMT1, HSBP1, SNRPG, SPG11, ANXA6, GPKOW, NXF1, AK9, PCYT1B, RAP1GDS1, RNF180, FMC1, CLK1, C2orf15, AAMDC, C1GALT1C1,
DNAI2, CAMK4, CKMT1B, ST3GAL6, TRMT10B, DLG3, ORMDL3, ASRGL1, ZNF286A, STMN3, VCAN, SUPT5H, PLCH1, GALK1, ELOVL4, GNAZ, DRC11, OMD, RC3H2, YPEL1, HS6ST1, SOX15, ADGRV1, ZNF134, ATP5MG,
PTGIS, PPP1R3D, STARD9, ASB1, INHBC, PSMB6, THSD7B, DIP2C, PTPRN2, PCDHA6, RASA2, IFT38, PPIH, CDH2, DAO, DDIT4, ZFR2, ST6GAL2, TRIM35, CCM2, PSMB4, ULK3, FICD, PREPL, SLC44A2
